oxymetholone CTD 00006456
Homo sapiens, Enrichr library DSigDB

Set type: genes related to a drug: targets, kinase assay hits, perturbation signatures and literature links
Resource: http://tanlab.ucdenver.edu/DSigDB/DSigDBv1.0/

Genes (15):
- ESR1 (estrogen receptor 1)
- AR (androgen receptor)
- IL6 (interleukin 6)
- TPO (thyroid peroxidase)
- SLC22A2 (solute carrier family 22 member 2)
- KITLG (KIT ligand)
- NFE2L2 (NFE2 like bZIP transcription factor 2)
- HSD11B2 (hydroxysteroid 11-beta dehydrogenase 2)
- EHMT2 (euchromatic histone lysine methyltransferase 2)
- TDP1 (tyrosyl-DNA phosphodiesterase 1)
- NPSR1 (neuropeptide S receptor 1)
- IL7 (interleukin 7)
- ALDH1A1 (aldehyde dehydrogenase 1 family member A1)
- HSPB1 (heat shock protein family B (small) member 1)
- CYP3A4 (cytochrome P450 family 3 subfamily A member 4)
